# primary miRNA processing

Organism: Sus scrofa
Source: Gene Ontology annotations
Aspect: biological process
Evidence codes: IBA biological aspect of ancestor; IEA electronic annotation

A process involved in the conversion of a primary microRNA transcript into a pre-microRNA molecule.

Genes annotated directly (6):
- DGCR8 (DGCR8 microprocessor complex subunit): involved in, IEA; IBA
- METTL3 (methyltransferase 3, N6-adenosine-methyltransferase complex catalytic subunit): involved in, IEA
- PUS10 (pseudouridine synthase 10): involved in, IBA; IEA
- SRRT (serrate, RNA effector molecule): involved in, IBA; IEA
- SRSF3 (serine and arginine rich splicing factor 3): involved in, IEA
- DROSHA (drosha ribonuclease III): involved in, IBA; IEA

Identifier: GO:0031053
Synonyms: pri-miRNA processing; primary microRNA processing; primary miRNA modification
Parent terms: is a miRNA processing
